alcoholic neuropathy
Homo sapiens, Harmonizome dataset DISEASES Text-mining Gene-Disease Association Evidence Scores

Set type: disease
Association: gene-disease associations from automated text-mining of biomedical literature
Measurement: association by text-mining

Genes (20):
MIA3 SPTLC1 ALDH2 ADH4 TKT UROS ALAD SLC6A2 CFD ADH1B ALLC HMBS WDFY2 GRM5 DBH MAOA CXCL1 DNAH8 TH APOA1
